# SND1-IT1 (SND1 intronic transcript 1)

Organism: Homo sapiens
Source: LncTarD

Positively regulated targets (1):
- POU2F1 (POU class 2 homeobox 1): Osteosarcoma, ceRNA(miR-665), cancer progression(+);cell proliferation(+);cell migration(+); PMID 31799644
